GO term: transcription initiation at RNA polymerase III promoter
Species: Danio rerio
Database: Gene Ontology annotations
Description: A transcription initiation process that takes place at a RNA polymerase III gene promoter. Transfer RNAs (tRNA) genes, as well as some other non-coding RNAs, are transcribed by RNA polymerase III.
Identifier: GO:0006384
Synonyms: transcription initiation from Pol III promoter; transcription initiation from RNA polymerase III promoter
Parent terms: is a DNA-templated transcription initiation; part of transcription by RNA polymerase III
Child terms with annotated genes: RNA polymerase III preinitiation complex assembly (2)
Aspect: biological process
Evidence codes: IBA biological aspect of ancestor; IEA electronic annotation

Genes annotated directly (6):
- crcp (CGRP receptor component): involved in, IEA; IBA
- gtf3c1 (general transcription factor IIIC subunit 1): involved in, IEA
- gtf3c2 (general transcription factor IIIC subunit 2): involved in, IBA
- gtf3c3 (general transcription factor IIIC subunit 3): involved in, IBA
- gtf3c4 (general transcription factor IIIC subunit 4): involved in, IEA
- gtf3c5 (general transcription factor IIIC subunit 5): involved in, IEA; IBA

Further genes annotated to more specific terms (2):
bdp1, zgc:162472
